Organism: Homo sapiens
Source: Harmonizome dataset GeneRIF Biological Term Annotations
Set type: biological term
Association: gene-biological term associations from literature-supported statements describing functions of genes
Measurement: association by literature curation

Genes (20):
- AQP4 (aquaporin 4)
- CCR5 (C-C motif chemokine receptor 5)
- CD40 (CD40 molecule)
- CD40LG (CD40 ligand)
- CHI3L1 (chitinase 3 like 1)
- CNTNAP2 (contactin associated protein 2)
- CXCL10 (C-X-C motif chemokine ligand 10)
- GRIN2B (glutamate ionotropic receptor NMDA type subunit 2B)
- HAVCR1 (hepatitis A virus cellular receptor 1)
- HLA-B (major histocompatibility complex, class I, B)
- HLA-DRB1 (major histocompatibility complex, class II, DR beta 1)
- HSPD1 (heat shock protein family D (Hsp60) member 1)
- KIR2DS2 (killer cell immunoglobulin like receptor, two Ig domains and short cytoplasmic tail 2)
- KIR2DS4 (killer cell immunoglobulin like receptor, two Ig domains and short cytoplasmic tail 4 (gene/pseudogene))
- LGI1 (leucine rich glioma inactivated 1)
- MDM2 (MDM2 proto-oncogene)
- MICB (MHC class I polypeptide-related sequence B)
- ODC1 (ornithine decarboxylase 1)
- PTGS2 (prostaglandin-endoperoxide synthase 2)
- TLR2 (toll like receptor 2)

Set: seropositivity
